Organism: Homo sapiens
Source: miEAA, miRTarBase mature

microRNAs (45):
- hsa-let-7a-2-3p
- hsa-let-7g-3p
- hsa-miR-101-3p
- hsa-miR-10a-5p
- hsa-miR-10b-5p
- hsa-miR-126-3p
- hsa-miR-1277-5p
- hsa-miR-140-3p
- hsa-miR-144-3p
- hsa-miR-15a-5p
- hsa-miR-16-5p
- hsa-miR-182-5p
- hsa-miR-185-5p
- hsa-miR-190a-3p
- hsa-miR-192-5p
- hsa-miR-21-5p
- hsa-miR-214-3p
- hsa-miR-26b-5p
- hsa-miR-302c-5p
- hsa-miR-361-3p
- hsa-miR-3692-3p
- hsa-miR-4306
- hsa-miR-4327
- hsa-miR-4428
- hsa-miR-4475
- hsa-miR-4479
- hsa-miR-4484
- hsa-miR-4644
- hsa-miR-4703-3p
- hsa-miR-484
- hsa-miR-486-5p
- hsa-miR-5011-5p
- hsa-miR-548an
- hsa-miR-552-5p
- hsa-miR-6083
- hsa-miR-6512-5p
- hsa-miR-652-5p
- hsa-miR-6732-3p
- hsa-miR-6768-3p
- hsa-miR-6770-5p
- hsa-miR-6885-3p
- hsa-miR-6892-5p
- hsa-miR-7161-3p
- hsa-miR-7852-3p
- hsa-miR-877-3p

microRNA set: CADM1
